Organism: Sus scrofa
Source: Gene Ontology annotations
Aspect: biological process
Evidence codes: IEA electronic annotation

Genes annotated directly: involved in, IEA (11):
BACE1 ABCG1 CLN3 NCSTN PSEN1 ADAM10 ADAM17 APH1A PSENEN PSEN2 APH1B

Further genes annotated to more specific terms (1):
ABCA7

GO term: amyloid precursor protein catabolic process
The chemical reactions and pathways resulting in the breakdown of amyloid precursor protein (APP), the precursor of amyloid-beta, a glycoprotein associated with Alzheimer's disease.
Identifier: GO:0042987
Synonyms: amyloid precursor protein breakdown; amyloid precursor protein catabolism; amyloid precursor protein degradation; APP catabolic process; APP catabolism
Parent terms: is a amyloid precursor protein metabolic process
Child terms with annotated genes: amyloid-beta formation (8)
